Relations of Homo sapiens ZNF12 in MSigDB transcription factor motif sets, through Pathway Commons

ZNF12 has its expression controlled by ETS2; NRF1.